Organism: Homo sapiens
Source: ChEA3, Enrichr query co-occurrence library
Content: the 300 genes that most often appear with the factor in gene lists submitted for enrichment analysis

Co-occurring genes (299):
EGR1, BHLHE40, JUN, FOS, MYC, NCOA3, JUNB, PXDN, DUSP12, CDKN1A, JUND, STAT3, TRAF3, KLF6, ACTB, CEBPB, SMAD3, DUSP5, ATF3, NR4A1, VEGFA, MYH9, TPM1, FOSL2, CCN1,
CCND1, PKN1, ZYX, HOOK2, KLF4, LRIG1, TRIB1, ZFP36, CTDSP2, SLC2A1, DUSP6, STAT1, IRF1, IRS2, FOXO3, ETS1, BTG2, FOSB, EGR2, CCN2, RARA, NCOR2, NFKB1, MEF2D, THBS1,
RELA, PHLDA1, PDPK1, DDR2, GADD45B, ATF4, ACTG1, VCL, SGK1, MIDN, TNFRSF12A, HMGA1, ACTN1, LONP1, EGR3, ETS2, SMAD7, FOSL1, HHAT, LMNA, IER2, NR3C1, GADD45A, CITED2, MCL1,
PDLIM7, HBEGF, FASN, ITM2C, DDIT4, RUNX1, LDLR, VIM, YY1, BCL6, GATD3, NFKBIA, PRNP, SP1, RXRA, AURKB, SLC7A5, FLNA, SERPINB8, ID2, SLC25A21, RHOB, EHD1, E2F1, FLNB,
SPRY2, SOCS3, TCF7L1, CREB1, MRPS12, ID3, CNN2, CCND2, MAFF, FHL2, HSPB1, POLR1G, NOTCH1, CEBPD, NFIL3, HSPA8, TFRC, IER3, CSRNP1, FOXO1, ZFP36L1, IER5, NR5A1, NR4A2, MRTFA,
ID1, KLF2, GADD45G, EP300, POLR1B, HSP90AB1, HIF1A, MLF2, PGAP3, TXNIP, GNPDA1, EPHA2, PLK2, HSPA5, AKT1, TAGLN, SERPINE1, CSRP1, DPYSL2, SLC7A1, MAT2A, ZFP36L2, XBP1P1, SOX4, DNMT1,
BCL3, FGFR1, DNPEP, KLF10, SRCAP, CCND3, UBC, IRF2BP2, ACTA2, WDR1, SOX9, CD44, NFE2L2, ACTN4, PTPN1, DUSP4, DLEC1, RND3, ERRFI1, KLF9, MELTF, PPP1R15A, EPRS1, EFNA2, RGS2,
EFNB2, SMARCA4, GTPBP4, MAP2K3, TUBB6, PPRC1, LDHA, ITGA5, CEBPA, HNRNPU, SREBF1, MAFK, TUBB2A, ADM, SQSTM1, SREBF2, HOOK1, NR4A3, SMIM29, MYB, KLF13, IGF1R, MEF2A, CTNNB1, EPAS1,
PTGS2, SIN3A, MYADM, COL1A1, SERTAD1, TIMP3, FEM1C, FSCN1, PRDM1, EZR, PTBP1, BAG3, MKNK2, LAMC1, GAPDH, HSP90AA1, EZH2, TRIM28, ZBTB7A, ENC1, NHERF1, TEAD1, SLC20A1, PKM, TNFAIP3,
ALDOA, POLR2A, ZEB1, TGIF1, AHNAK, ETV5, KDM6B, SRC, STAT5A, PRKCSH, CELSR1, MRPS7, MEF2C, YWHAZ, PBX1, ATP2A2, E2F3, H2AX, ARID5B, KLF5, PTP4A3, MAX, NDRG1, NFKB2, TCF7L2,
PFKFB3, CNTN1, PMEPA1, KCNH4, EFHD2, ATXN1, PFN1, CFL1, FN1, TUBA4A, CDK6, VCAN, GDF15, TNC, CREBBP, SDC4, ARID1A, CSTB, BCL2L1, ATP1A1, PLAUR, ZMIZ1, JAG1, VASP, PTEN,
ETF1, BRCA1, LGALS1, TGM2, LMO4, PLEC, TUBB4B, BCL2, YWHAG, TAGLN2, HDAC1, UBTF, CALM1, PIK3R1, MT2A, PITRM1, SLC38A2, CAV1, ADAMTS1, FANCA, DDX21, NUCLEOLIN, TUBA1C, NFKBIZ

Transcription factor: SRF (serum response factor)
